Organism: Candida tropicalis MYA-3404
Source: Gene Ontology annotations
Aspect: molecular function
Evidence codes: IEA electronic annotation

Genes annotated directly (1):
- ADE2: enables, IEA

GO term: phosphoribosylaminoimidazole carboxylase activity
Catalysis of the reaction: 5-amino-1-(5-phospho-D-ribosyl)imidazole-4-carboxylate + 2 H+ = 5-amino-1-(5-phospho-D-ribosyl)imidazole + CO2.
Identifier: GO:0004638
Parent terms: is a carboxy-lyase activity
